Set: MSTO211H PLEURA
Species: Homo sapiens
Database: Enrichr library Cancer Cell Line Encyclopedia
Set type: genes highly expressed in a cancer cell line relative to other lines
Resource: https://portals.broadinstitute.org/ccle/home

Genes (45):
- IGF2BP2-AS1 (IGF2BP2 antisense RNA 1)
- ZNF19 (zinc finger protein 19)
- C6orf58 (chromosome 6 open reading frame 58)
- DIO2 (iodothyronine deiodinase 2)
- NETO1 (neuropilin and tolloid like 1)
- IL1A (interleukin 1 alpha)
- ADAMTS6 (ADAM metallopeptidase with thrombospondin type 1 motif 6)
- HOXB4 (homeobox B4)
- CXCL3 (C-X-C motif chemokine ligand 3)
- TIE1 (tyrosine kinase with immunoglobulin like and EGF like domains 1)
- NPTX1 (neuronal pentraxin 1)
- LOC100506267
- CCDC181 (coiled-coil domain containing 181)
- PICSAR (P38 inhibited cutaneous squamous cell carcinoma associated lincRNA)
- MOK (MOK protein kinase)
- IL31RA (interleukin 31 receptor A)
- IL1B (interleukin 1 beta)
- LOC100507009
- VNN1 (vanin 1)
- NAGS (N-acetylglutamate synthase)
- DAW1 (dynein assembly factor with WD repeats 1)
- CSF3 (colony stimulating factor 3)
- CLDN11 (claudin 11)
- MIR503HG (MIR503 host gene)
- FBXL13 (F-box and leucine rich repeat protein 13)
- LOC257396
- LOC201651
- LOC100505797
- EVC2 (EvC ciliary complex subunit 2)
- FGF5 (fibroblast growth factor 5)
- NR3C2 (nuclear receptor subfamily 3 group C member 2)
- EPG5 (ectopic P-granules 5 autophagy tethering factor)
- KATNB1 (katanin regulatory subunit B1)
- KLHL40 (kelch like family member 40)
- ARHGAP24 (Rho GTPase activating protein 24)
- ZNF23 (zinc finger protein 23)
- CAMKV (CaM kinase like vesicle associated)
- KRTAP4-9 (keratin associated protein 4-9)
- PART1 (prostate androgen-regulated transcript 1)
- PSG11 (pregnancy specific beta-1-glycoprotein 11)
- OTUD4 (OTU deubiquitinase 4)
- ARC (activity regulated cytoskeleton associated protein)
- ESM1 (endothelial cell specific molecule 1)
- PVT1 (Pvt1 oncogene)
- LOC100192378
